# GOMF_PROTEIN_PHOSPHATASE_1_BINDING

Organism: Mus musculus
Source: MSigDB 2026.2.Mm, GO molecular function

protein phosphatase 1 binding

Members (34):
- Ppp1r15a (protein phosphatase 1, regulatory subunit 15A)
- Dynlt4 (dynein light chain Tctex-type 4)
- Lmna (lamin A)
- Shoc2 (Shoc2, leucine rich repeat scaffold protein)
- Ppp1r10 (protein phosphatase 1, regulatory subunit 10)
- Ppp1r11 (protein phosphatase 1, regulatory inhibitor subunit 11)
- Adissp (adipose secreted signaling protein)
- Phactr1 (phosphatase and actin regulator 1)
- Sh3rf2 (SH3 domain containing ring finger 2)
- Pirb (paired Ig-like receptor B)
- Tmem225 (transmembrane protein 225)
- Ppp1r3a (protein phosphatase 1, regulatory subunit 3A)
- Ppp1r9b (protein phosphatase 1, regulatory subunit 9B)
- Cdc5lrt8 (cell division cycle 5 like, retrotransposed 8)
- Ppp1cc (protein phosphatase 1 catalytic subunit gamma)
- Ppp1ca (protein phosphatase 1 catalytic subunit alpha)
- Ppp1r3f (protein phosphatase 1, regulatory subunit 3F)
- Kcnq1 (potassium voltage-gated channel, subfamily Q, member 1)
- Ppp1r3c (protein phosphatase 1, regulatory subunit 3C)
- Ppp1r3b (protein phosphatase 1, regulatory subunit 3B)
- Stau1 (staufen double-stranded RNA binding protein 1)
- Ppp1r9a (protein phosphatase 1, regulatory subunit 9A)
- Fer (FER tyrosine kinase)
- Akap11 (A kinase anchor protein 11)
- Ppp1r3g (protein phosphatase 1, regulatory subunit 3G)
- Tprn (taperin)
- Phactr4 (phosphatase and actin regulator 4)
- Cdc5lrt9 (cell division cycle 5 like, retrotransposed 9)
- Ppp1r3d (protein phosphatase 1, regulatory subunit 3D)
- Pawr (pro-apoptotic WT1 regulator)
- Ppp1r15b (protein phosphatase 1, regulatory subunit 15B)
- Cdc5l (cell division cycle 5-like)
- Smtnl1 (smoothelin-like 1)
- Ppp1r3e (protein phosphatase 1, regulatory subunit 3E)

Exact source: GO:0008157
